Organism: Drosophila melanogaster
Source: FlyEnrichr library GO Cellular Component 2018
Set type: genes annotated to a Gene Ontology cellular component

Genes (31):
bonsai, mRpL12, mRpL3, mRpL42, mRpS10, mRpS11, mRpS14, mRpS16, mRpS17, mRpS18A, mRpS18B, mRpS18C, mRpS2, mRpS21, mRpS22, mRpS23, mRpS24, mRpS25, mRpS26, mRpS28, mRpS29, mRpS30, mRpS31, mRpS33, mRpS34,
mRpS35, mRpS5, mRpS6, mRpS7, mRpS9, tko

Gene list: mitochondrial small ribosomal subunit (GO:0005763)
